RASGEF1A
Homo sapiens, miEAA, miRTarBase mature

microRNAs (24):
- hsa-miR-302a-3p
- hsa-miR-302b-3p
- hsa-miR-302c-3p
- hsa-miR-302d-3p
- hsa-miR-302e
- hsa-miR-335-5p
- hsa-miR-372-3p
- hsa-miR-373-3p
- hsa-miR-519a-3p
- hsa-miR-519b-3p
- hsa-miR-519c-3p
- hsa-miR-520a-3p
- hsa-miR-520b-3p
- hsa-miR-520c-3p
- hsa-miR-520d-3p
- hsa-miR-520e-3p
- hsa-miR-548ae-3p
- hsa-miR-548ah-3p
- hsa-miR-548aj-3p
- hsa-miR-548am-3p
- hsa-miR-548aq-3p
- hsa-miR-548j-3p
- hsa-miR-548x-3p
- hsa-miR-5582-3p
